Gene set: Human adenovirus 2 DBP
Species: Homo sapiens
Database: Enrichr library Virus-Host PPI P-HIPSTer 2020
Set type: human proteins that interact, or are predicted to interact, with a virus or viral protein
Resource: http://phipster.org/

Genes (24):
APP, BAG3, CDK2, CTNNB1, EGFR, EP300, FN1, GRB2, H2AC4, H2AC7, H2BC21, PRPF40A, SFN, SRC, STAT1, TCERG1, UBC, UBD, YWHAB, YWHAE, YWHAG, YWHAH, YWHAQ, YWHAZ
